Experiment (factor, cell type, genome): BACH1 K562 HG19
Species: Homo sapiens
Database: ChEA3, ENCODE ChIP-seq library
Content: genes bound by the factor in one ENCODE ChIP-seq experiment

Putative targets (1816):
AAGAB, AARS1, ABCA15P, ABCA17P, ABCA7, ABCB11, ABCB8, ABCB9, ABCE1, ABCF2, ABHD5, ABT1, ACADVL, ACBD6, ACIN1, ACO2, ACOX3, ACSF3, ACSM3, ACTB, ACTG1, ACTR3C, ACYP2, ADARB1, ADAT2,
ADCK1, ADCK5, ADCY3, ADD2, ADORA2B, ADPGK, ADRM1, ADSL, AHCYL1, AHI1, AHI1-DT, AHSA1, AIFM2, AIMP1, AJUBA, AKAP8, ALAD, ALAS1, ALDH4A1, ALDOA, ALG8, ALKBH2, ALKBH4, ALKBH5, ALPK1,
AMACR, AMBP, AMD1, AMZ2P1, ANAPC10, ANAPC2, ANKIB1, ANKMY2, ANKRD31, ANKRD39, ANKRD42, ANP32E, ANTXR1, ANXA2, AP1G1, AP1G2, AP1S1, AP2A2, AP2B1, AP3B1, AP4B1, AP4E1, APEH, APLF, APOLD1,
ARCN1, ARFGEF2, ARHGAP19, ARHGAP19-SLIT1, ARHGAP22, ARHGEF2, ARID5B, ARIH2, ARL15, ARL2, ARL2-SNX15, ARL8B, ARMC10, ARPC1A, ARPC2, ARPC5, ARRB2, ARRDC3, ASAH1, ASF1A, ASF1B, ASIC4, ASL, ASNS, ASXL1,
ATF4, ATF5, ATF6, ATF7, ATF7IP2, ATG16L1, ATG5, ATG9A, ATL3, ATP5F1B, ATP5F1E, ATP5PO, ATP6V0B, ATP6V1C1, ATPSCKMT, AURKAP1, AXDND1, B3GAT3, B4GALNT1, B4GALT7, B9D2, BABAM1, BAZ2A, BBS10, BBS2,
BCAP29, BCL2, BCL7B, BCRP2, BCS1L, BEND3, BEND6, BICRA, BIRC6, BLCAP, BLMH, BLOC1S2, BLOC1S4, BLVRB, BLZF1, BMS1, BMS1P4, BNIP3L, BOD1, BOD1L1, BPGM, BPNT1, BRCA1, BRD8, BRF2,
BRIX1, BRK1, BRMS1, BRPF1, BRWD1, BRWD1-AS2, BTF3, BTG2, BUD23, BUD31, BYSL, BZW2, C1QBP, C1S, CA5BP1, CA8, CACYBP, CAD, CALM2, CALU, CAP1, CAPRIN1, CARD8, CARD8-AS1, CARMIL3,
CASP6, CATSPERG, CBLB, CBLL1, CBR1, CBS, CC2D1A, CCDC116, CCDC150, CCDC57, CCDC77, CCDC80, CCDC86, CCDC90B, CCDC97, CCM2, CCNE2, CCPG1, CCRL2, CCT4, CCT6B, CCT8, CD320, CD55, CD68,
CDC123, CDC25B, CDC27, CDC42, CDC6, CDCA8, CDK11A, CDK11B, CDKN2C, CDT1, CELF6, CENPO, CENPQ, CENPU, CEP76, CEP83, CEP95, CERCAM, CFAP36, CFAP57, CFAP97, CHAC2, CHCHD3, CHD1L, CHEK1,
CHERP, CHMP1B, CHMP3, CHRAC1, CHRNA6, CIAO1, CIAO2A, CIPC, CITED1, CITED2, CIZ1, CLCA2, CLCF1, CLCN3, CLEC16A, CLIC2, CLK1, CLN5, CLP1, CLPB, CLPX, CLSPN, CLTB, CLTC, CLUH,
CMTM3, CNIH4, CNNM3, CNOT4, CNOT6L, CNP, CNPY4, CNST, CNTD1, CNTROB, COA3, COA5, COG1, COG4, COG8, COLGALT1, COMT, COMTD1, COPS2, COPS4, COQ10B, COQ7, CORO1B, CORO7, CORO7-PAM16,
COTL1, COX18, COX5A, COX6B1, COX7A2L, CPPED1, CRBN, CRCP, CREB3L4, CROCCP2, CROT, CRTC2, CRYBB2P1, CRYGS, CRYL1, CSE1L, CSGALNACT2, CSKMT, CSRNP2, CSTF3, CTCF, CTDSP2, CTNNB1, CTSC, CTU1,
CTU2, CTXN1, CUL7, CUL9, CUTA, CWC25, CXCL2, CYB561D2, CYB5R4, CYCS, CYP2R1, CYP4F3, CYP4V2, CYP51A1, D2HGDH, DAGLA, DAP3, DBF4B, DCAF10, DCAF17, DCAF6, DCLRE1B, DCTPP1, DCUN1D2, DDHD2,
DDIT3, DDRGK1, DDX18, DDX19A, DDX19B, DDX23, DDX39A, DDX41, DDX54, DDX55, DELE1, DENND4A, DEPDC4, DGAT1, DGCR6, DGCR6L, DHDDS, DHODH, DHPS, DHRS13, DHX15, DHX37, DHX8, DIAPH1, DIMT1,
DLG4, DMTF1, DNAAF10, DNAI1, DNAJB1, DNAJB12, DNAJB2, DNAJB9, DNAJC10, DNAJC2, DNAJC30, DNAJC5, DNAJC9, DNTTIP2, DOT1L, DPH3, DPM3, DPP7, DPP8, DPY19L1, DPY19L3, DPY19L4, DRG2, DSCC1, DSTYK,
DTWD1, DUS2, DUSP1, DUSP13B, DUSP28, DUSP3, DVL2, DXO, DYNC2I2, DYNLRB2, DYNLT2, DYSF, E2F6, EAF2, ECD, EDC3, EDC4, EDEM1, EED, EEF1A2, EEF1AKMT1, EEF1D, EEF2K, EFCAB14, EHD1,
EID2B, EIF2A, EIF2B3, EIF2B4, EIF2D, EIF4G2, ELOA, ELOVL5, ELOVL6, EMC1, EMC4, EMD, EME1, EME2, EMG1, EMP3, ENDOV, ENO1, ENO1-AS1, ENOPH1, ENTPD3-AS1, EPB41L4A-AS1, EPHA1, ERAP1, ERBIN,
ERC1, ERGIC3, ERN1, ESS2, EVI5, EVI5L, EWSR1, EXD3, EXOC2, EXOC4, EXOSC10, EXOSC6, EXTL2, F2RL3, FAABTP, FABP5P3, FADD, FAF1, FAHD2A, FAM120B, FAM131A, FAM133B, FAM161A, FAM24B, FAM3A,
FAN1, FARSA, FASTKD1, FASTKD3, FASTKD5, FAU, FBXL13, FBXL6, FBXO22, FBXO24, FBXO28, FBXO30, FBXO31, FBXO4, FBXW5, FDPS, FECH, FER, FERMT3, FH, FIBCD1, FIP1L1, FKBP14, FKBP2, FKBP7,
FLYWCH1, FNBP4, FNTB, FOS, FOSB, FOSL1, FRAT2, FRG1, FRMD6-AS1, FRMD8, FSBP, FSCN1, FSD1L, FTL, FTSJ1, FUCA1, FUS, FZD1, FZD9, GAA, GABPB2, GADD45B, GALC, GALE, GALK2,
GALNT4, GAPDH, GARRE1, GATC, GBA1, GBA1LP, GCC1, GCLC, GCLM, GDF15, GEMIN5, GEMIN8, GEMIN8P4, GFUS, GGCX, GGH, GGT7, GIN1, GINS4, GIPC2, GLA, GLB1L, GLI4, GLO1, GLOD4,
GLRA3, GLRX, GLUL, GLYCTK, GMEB1, GMIP, GMNN, GMPR, GNAI3, GNB1, GNG5, GNPDA1, GORASP1, GOT2, GP1BB, GP6, GPATCH1, GPBP1L1, GPC2, GPC5, GPCPD1, GPI, GPN2, GPN3, GPR108,
GPR68, GRK4, GRPEL2, GRWD1, GSPT1, GSR, GSTA4, GSTP1, GTF2H3, GTPBP10, GTPBP4, GTPBP8, GUK1, GULP1, GYS1, H2AC12, H2AC21, H2AC25, H2AX, H2BC12, H2BC8, H3C7, H4C4, H4C5, HACD3,
HACE1, HADH, HADHA, HADHB, HAGHL, HAMP, HAS3, HAUS4, HAX1, HBBP1, HDAC7, HDDC3, HDHD5-AS1, HEPH, HES4, HIBADH, HIRIP3, HMGB2, HMGCL, HMGCS1, HMGN1, HMGN2, HMGN3, HNRNPAB, HNRNPM,
HNRNPR, HNRNPUL1, HOOK3, HPD, HSCB, HSD17B4, HSD3B7, HSF1, HSP90B1, HSPA13, HSPA8, HSPA9, HUS1, ICAM1, ICE2, ID1, ID2, IDE, IDUA, IFI35, IFITM1, IFRD1, IFRD2, IFT25, IFT46,
IFT56, IGBP1, IGF2BP3, IGHMBP2, IKBKG, IL10RA, IL18BP, IL4I1, IMMP2L, ING3, INO80B, INO80B-WBP1, INO80C, INSIG1, INTS4, INTS5, IPO11, IPO13, IPO7, IPO8, IPPK, IQCB1, IQCH, IRAG1-AS1, IRAK1BP1,
IRF2BP1, IRF3, ISG20, IST1, ISY1, ISY1-RAB43, ITM2A, IVNS1ABP, IWS1, IZUMO1, JAK2, JMJD1C, JMJD7, JMJD7-PLA2G4B, JUN, JUNB, KANSL2, KAT7, KBTBD3, KBTBD4, KCNH1, KCNH4, KCTD10, KCTD18, KCTD20,
KCTD21, KDM1A, KDM5A, KDM5B, KDM5C, KHDC4, KHDRBS3, KHK, KIAA0319, KIAA0586, KIAA1143, KIAA1191, KIAA1328, KIAA1586, KIF15, KIF21A, KIF24, KIF9-AS1, KIFBP, KIFC2, KLF3, KLHDC8B, KLHL17, KLHL20, KLHL21,
KLHL27, KLHL5, KLHL7, KLK13, KMT2A, KPNA2, KRABD3, KRIT1, KRT10-AS1, KRT8, KXD1, LACTB2, LAMTOR5, LAP3, LARP7, LARS2, LBH, LBR, LBX2, LCA5, LCLAT1, LDHA, LDLR, LDLRAP1, LENG8,
LINC-PINT, LINC00235, LINC00339, LINC00467, LINC00921, LIPT1, LMAN2, LMBR1, LMNB1, LMTK2, LNPK, LPIN2, LRBA, LRCH4, LRIF1, LRIG2, LRP12, LRP1B, LRR1, LRRC2, LRRC20, LRRC41, LRRC42, LRRC56, LRRC58,
LRRC59, LRRC61, LRRC71, LRWD1, LTBP1, LUC7L, LUZP6, LYSMD1, LYSMD4, LZTR1, MACC1, MADD, MAGOH, MAK, MALAT1, MAML1, MAN1A1, MAN1C1, MAP1LC3B, MAP2K5, MAP3K20, MAP4, MAPK3, MAPK6, MAPKBP1,
MAT2A, MATR3, MAX, MBNL2, MBTD1, MCCC2, MCM5, MCTS1, MDC1, MECR, MED10, MED15, MED16, MED18, MED19, MED20, MED23, MED25, MED29, MEF2A, MESP2, METAP2, METTL1, METTL2A, METTL4,
METTL5, MEX3B, MFAP1, MFN1, MFSD11, MGST2, MGST3, MID1IP1, MIF4GD, MIMS1, MINDY4, MIPEP, MIPOL1, MIR1205, MIR1307, MIR132, MIR1538, MIR1539, MIR17, MIR1827, MIR1908, MIR301B, MIR3178, MIR3188, MIR3189,
MIR320A, MIR3652, MIR3913-1, MIR3917, MIR3928, MIR4273, MIR4322, MIR4435-1, MIR4435-2, MIR4522, MIR4645, MIR4674, MIR4690, MIR4707, MIR4710, MIR4781, MIR636, MIR760, MIR933, MIRLET7BHG, MIX23, MKLN1, MKNK1, MKRN2, MLLT10P1,
MMGT1, MMP19, MMUT, MNAT1, MNX1-AS1, MOB1B, MOB3C, MORC2, MOV10, MPV17, MRM1, MRM3, MRPL11, MRPL13, MRPL16, MRPL17, MRPL21, MRPL24, MRPL27, MRPL40, MRPL42, MRPL48, MRPL49, MRPL52, MRPL53,
MRPL57, MRPS14, MRPS15, MRPS16, MRPS25, MRPS34, MRPS5, MRS2, MRTO4, MSH2, MSH6, MTBP, MTDH, MTERF1, MTERF3, MTF1, MTHFD2L, MTMR6, MTPN, MTR, MTRR, MXD1, MXD3, MYC, MYO18A,
MYO19, MZT2B, NAA25, NADK2, NAGK, NAMPT, NAP1L5, NAPEPLD, NAPRT, NAXE, NBN, NBR2, NCAPD2, NCDN, NCKAP1, NDC80, NDFIP2, NDUFA1, NDUFA5, NDUFAB1, NDUFAF4, NDUFB2, NDUFB7, NDUFB9, NDUFS3,
NEIL3, NEK2, NEK4, NELFA, NFAT5, NFE2L2, NFRKB, NGLY1, NHLRC2, NIF3L1, NIFK, NME1, NME1-NME2, NME6, NME7, NMI, NMNAT1, NMRAL2P, NNMT, NNT, NOL10, NOL3, NOL7, NOL9, NOLC1,
NOM1, NOP14, NOXA1, NPC1, NPHP1, NQO1, NQO2, NR1D1, NR1D2, NR2C1, NR2C2AP, NRDC, NRG4, NSL1, NSMAF, NSMCE2, NSUN2, NTAQ1, NTHL1, NUBP2, NUBPL, NUCB2, NUDT15, NUDT5, NUDT7,
NUP107, NUP133, NUP205, NUP214, NUP58, NUP62, NUSAP1, NXF1, OAS3, OCEL1, ODAD1, ODC1, OGA, OGDH, OGFOD2, OGG1, OGT, OMA1, OPA3, OR52A5, OR5T2, OSBP, OSGIN1, OSGIN2, OTUD3,
OTUD4, OTUD6B, OTUD7B, OTULIN, OXSM, P4HA1, PABIR2, PABPC1, PABPC4, PADI4, PAF1, PAICS, PAK1IP1, PAK6, PALS1, PAPOLA, PARD6B, PARK7, PARN, PARP1, PASK, PATE3, PCBP1, PCBP1-AS1, PCBP2,
PCDHGA3, PCF11, PCGF1, PCGF5, PCNT, PCYT1A, PDAP1, PDCD5, PDCD6, PDE4A, PDHB, PDLIM7, PDXK, PEBP1, PEX11G, PEX3, PEX5, PEX6, PFAS, PFDN4, PFN4, PGBD4, PGD, PGGHG, PGPEP1,
PHB2, PHF14, PHIP, PHKB, PHLDA2, PHOSPHO2, PIERCE2, PIGC, PIGG, PIGN, PIGO, PIGS, PIGU, PIGW, PIGY, PIH1D2, PIK3R3, PINK1, PIR, PITPNA, PIWIL4, PJVK, PKMYT1, PLA2G15, PLA2G6,
PLD6, PLEKHB2, PLK1, PLLP, PLOD1, PLOD3, PLS1, PMF1, PMF1-BGLAP, PMFBP1, PMPCB, PMS2P4, PNISR, PNO1, POC1A, POC5, POLA2, POLB, POLI, POLR1B, POLR1G, POLR1H, POLR2F, POLR2K, POLR3A,
POLR3D, POLR3H, POMP, POP5, POU2F3, PPAT, PPCS, PPIF, PPIG, PPIH, PPIL2, PPIL4, PPM1F, PPP1R12B, PPP1R14A, PPP1R15A, PPP1R15B, PPP2R1B, PRAME, PRC1, PRDM10, PRDM10-DT, PRDM15, PRDX2, PRECSIT,
PRICKLE3, PRIM1, PRKRA, PRKRIP1, PRMT3, PRMT5, PRPF18, PRPF38B, PRR5-ARHGAP8, PRSS30P, PSAP, PSEN2, PSMA6, PSMA7, PSMB6, PSMC1, PSMC3, PSMC5, PSMD1, PSMD11, PSMD13, PSMD3, PSMD4, PSMD6, PSMD7,
PSMD9, PSME1, PSME3, PSMG4, PSPH, PSTK, PTCH2, PTDSS1, PTDSS2, PTGES3, PTGR2, PTMA, PTP4A1, PTP4A2, PTPN9, PUF60, PUM1, PUS1, PUSL1, PXMP4, PXT1, PYCR3, PYGO2, QTMAN, RAB11FIP1,
RAB14, RAB23, RAB2B, RAB40C, RAB6A, RABAC1, RABIF, RAD1, RAD18, RAD23B, RAD50, RAP2B, RAPGEF6, RASGEF1B, RASGRP3, RAVER1, RBFOX2, RBM14, RBM14-RBM4, RBM45, RBPJ, RBPJL, RCC1L, RCC2, REEP5,
RERE, RFC1, RFESD, RFX2, RFXANK, RGL1, RGL2, RGS2, RGS21, RHBDD1, RHBDD3, RHEB, RHOA, RILPL2, RIMKLB, RING1, RINT1, RIOK2, RIOX2, RMND5B, RNASE6, RNASEH2A, RNASEL, RNASET2, RNF11,
RNF113A, RNF114, RNF121, RNF139, RNF141, RNF145, RNF149, RNF185, RNF224, RNF32, RNF44, RNF7, RNF8, RNMT, RNU11, RNU12, RNU4ATAC, RP9P, RPAP3, RPL11, RPL13, RPL18, RPL36A, RPL36A-HNRNPH2, RPL39L,
RPLP0, RPP14, RPP30, RPS12, RPS19, RPS20, RPS24, RPS26, RPS6KA4, RPUSD2, RRM1, RSAD1, RSBN1, RSBN1L, RSPH14, RSPH3, RSRC1, RTCA, RUBCN, RUSC1-AS1, RWDD1, S100A11, S100A13, S100PBP, SAAL1,
SAR1A, SAT1, SCAF1, SCAF11, SCAF8, SCAMP2, SCAND1, SCD, SCML1, SCNM1, SCO2, SDAD1, SDCCAG8, SDF2, SDHB, SDSL, SEC13, SEC14L1, SEC24B, SEC63, SECISBP2, SELENOK, SELENOM, SEM1, SERHL,
SERPINH1, SERTAD1, SETD1A, SETMAR, SF3A3, SF3B5, SFI1, SFSWAP, SFT2D1, SFT2D3, SFXN5, SGF29, SGSM3, SGTA, SH2D3A, SH3BGRL2, SH3BGRL3, SH3GL1, SH3GL3, SHC1, SHQ1, SHTN1, SIPA1L3, SIRT4, SIRT5,
SKA1, SKA3, SKIC3, SLC16A6, SLC1A5, SLC25A16, SLC25A3, SLC25A32, SLC25A4, SLC25A45, SLC25A53, SLC26A1, SLC2A1, SLC30A5, SLC30A7, SLC35A4, SLC35B2, SLC35B4, SLC36A4, SLC37A3, SLC39A3, SLC39A6, SLC43A2, SLC43A3, SLC4A2,
SLC52A2, SLC60A2, SLC66A1, SLC67A2, SLC7A11, SLC7A6, SLC9D1, SMAD5, SMARCA2, SMARCAD1, SMARCD2, SMC5, SMCHD1, SMG7-AS1, SMYD5, SNAI3-AS1, SNAPC2, SNAPC5, SND1, SNHG1, SNHG11, SNHG20, SNHG4, SNHG7, SNHG8,
SNORA13, SNORA16A, SNORA24, SNORA57, SNORA70, SNORD104, SNORD12B, SNORD25, SNORD54, SNORD60, SNORD75, SNORD76, SNRPC, SNUPN, SNX1, SNX11, SNX14, SNX16, SNX17, SOAT1, SOCS2, SOCS3, SOCS4, SOD1, SORBS1,
SPAG5, SPAG5-AS1, SPART-AS1, SPATA24, SPDL1, SPDYC, SPECC1, SPG21, SPHK1, SPHK2, SPRYD7, SPTA1, SPTB, SPTY2D1, SRCAP, SRD5A1, SRP14, SRPK1, SRR, SRRT, SRSF2, SRSF6, SS18, SS18L2, SSBP1,
SSBP2, SSNA1, SSX1, ST6GALNAC1, STAT1, STAT6, STING1, STK16, STK4, STMN1, STOML1, STUB1, STX10, STX16, STX16-NPEPL1, STX18, STX18-AS1, STX7, SUCLG1, SUDS3, SUMF2, SUN2, SUPT3H, SUSD1, SYCE2,
SYCP2L, SYNGR4, SYNJ1, SYNJ2, SYNRG, SYPL1, TAF15, TAF1C, TAF4B, TAF6L, TAL1, TAMM41, TANGO6, TATDN1, TATDN3, TBC1D13, TBC1D14, TBC1D15, TBC1D2, TBC1D22A, TBCB, TBCD, TBCE, TBL1X, TBPL1,
TBX18, TCAF1, TCEA1, TCEANC, TCTA, TCTN1, TDRD7, TEAD1, TEC, TEKT4P2, TELO2, TESPA1, TET1, TEX264, TFB2M, TFCP2, TFRC, TGFB1, TGOLN2, THAP5, THAP7, THAP9, THOC5, THUMPD1, THYN1,
TICAM1, TICAM2, TIFA, TIGD6, TIMELESS, TIMM17A, TIMM9, TINF2, TIPARP, TKT, TLCD1, TLE2, TLR5, TLR6, TM2D1, TM2D2, TMED7, TMED7-TICAM2, TMEM100, TMEM101, TMEM126A, TMEM127, TMEM150B, TMEM161A, TMEM161B,
TMEM167B, TMEM168, TMEM170A, TMEM179B, TMEM192, TMEM205, TMEM209, TMEM214, TMEM221, TMEM222, TMEM223, TMEM231, TMEM272, TMEM35B, TMEM41B, TMEM59, TMEM60, TMEM63A, TMEM64, TMEM69, TMEM87B, TMEM9, TMEM97, TMEM9B, TMF1,
TMSB4X, TMUB1, TMX2, TMX2-CTNND1, TNFRSF10A, TNFRSF10B, TNFRSF8, TNIK, TNRC18, TOB2, TOE1, TOMM5, TOP3A, TOP3B, TOR1A, TOX4, TP53TG1, TPD52L2, TPGS2, TPI1, TPK1, TPRKB, TRAM1, TRAP1, TRAPPC1,
TRAPPC10, TRAPPC3, TRAPPC5, TRAPPC8, TREX1, TRIAP1, TRIB2, TRIM21, TRIM24, TRIM25, TRIM58, TRIP6, TRIT1, TRMT112, TRMT2A, TRMT44, TRPC4AP, TRUB2, TSC1, TSC2, TSFM, TSG101, TSHZ1, TSLIG1, TSLIG3A,
TSPOAP1, TTC21A, TTC33, TTLL11, TTLL13, TTLL4, TUBA4B, TUBB1, TUBB3, TUBGCP3, TUBGCP6, TUFM, TUT1, TXLNA, TXN, TXNDC2, TXNL1, UBALD1, UBASH3A, UBE2A, UBE2I, UBE2L3, UBE2N, UBE2V1, UBE3B,
UBE3D, UBE4A, UBE4B, UBIAD1, UBL7, UBLCP1, UBOX5, UBQLN1, UBR2, UBXN4, UCHL3, UCHL5, UEVLD, UFSP2, UGDH, UGGT1, UGGT2, UGP2, UHRF1, UIMC1, UNC45A, UNC50, UPF2, UQCRC1, UQCRH,
URGCP, USP14, USP16, USP3, USP32, USP33, USP4, USPL1, UTP18, VAC14, VAMP4, VAPA, VDAC2, VEGFA, VILL, VMA21, VPS13C, VPS28, VPS33B, VPS37C, VPS8, VRK2, VTN, VTRNA1-1, VTRNA1-2,
VTRNA1-3, VTRNA2-1, VWA1, VWA5A, WASHC5, WDHD1, WDPCP, WDR11, WDR13, WDR18, WDR24, WDR27, WDR4, WDR41, WDR43, WDR45, WDTC1, WRAP53, WRNIP1, WSB1, WTAP, WWOX, XPNPEP3, XPO1, XPR1,
XRCC2, XYLB, XYLT2, YIF1A, YIPF2, YJU2, YME1L1, YTHDC1, YTHDC2, YTHDF2, YY1AP1, ZBED8L, ZBTB35, ZBTB41, ZC2HC1C, ZC3H10, ZC3H15, ZC3H18, ZC3H3, ZC3H6, ZC3H8, ZC4H2, ZCCHC10, ZCCHC3, ZFAND2A,
ZFAND5, ZFAT, ZFP36L1, ZMIZ1, ZMYND12, ZMYND8, ZNF107, ZNF136, ZNF142, ZNF165, ZNF174, ZNF195, ZNF212, ZNF222, ZNF224, ZNF226, ZNF235, ZNF239, ZNF263, ZNF276, ZNF280D, ZNF3, ZNF317, ZNF324B, ZNF326,
ZNF335, ZNF398, ZNF408, ZNF410, ZNF414, ZNF420, ZNF425, ZNF428, ZNF43, ZNF430, ZNF436, ZNF438, ZNF441, ZNF446, ZNF45, ZNF48, ZNF497, ZNF500, ZNF513, ZNF551, ZNF554, ZNF555, ZNF562, ZNF573, ZNF583,
ZNF584, ZNF585B, ZNF586, ZNF593, ZNF598, ZNF621, ZNF627, ZNF628, ZNF646, ZNF653, ZNF668, ZNF678, ZNF691, ZNF696, ZNF700, ZNF707, ZNF713, ZNF714, ZNF749, ZNF767P, ZNF77, ZNF774, ZNF777, ZNF778, ZNF785,
ZNF789, ZNF81, ZNF813, ZNF830, ZNF837, ZNF846, ZNHIT1, ZNHIT2, ZNRF2, ZP3, ZPR1, ZRANB3, ZSCAN12, ZSCAN21, ZSCAN22, ZSWIM8
